Paraxial mesoderm cell, Embryoid body
Homo sapiens, CellMarker 2.0

Cell Ontology: CL:0011007
Papers: Myogenesis modelled by human pluripotent stem cells: a multi-omic study of Duchenne myopathy early onset. Journal of cachexia, sarcopenia and muscle 2021 (PMID 33586340)
Tissue: Embryoid body
Condition: normal

Marker genes (2):
- PAX7 (paired box 7): experiment (PMID 33586340)
- PAX3 (paired box 3): experiment (PMID 33586340)
